# UGGGUUG

Organism: Arabidopsis thaliana
Source: miEAA, miRBase Seed family mature

microRNAs (1):
ath-miR5644
